microRNA set: postsynaptic density intracellular component
Species: Homo sapiens
Database: miEAA, miRPathDB GO Cellular component mature

microRNAs (2):
- hsa-miR-34c-3p
- hsa-miR-744-5p
